# U251 Nuclear N3 30609389

Organism: Homo sapiens
Source: Enrichr library SubCell BarCode
Set type: proteins located in a subcellular compartment
Resource: http://www.subcellbarcode.org/

Genes (291):
APOC3, NAT10, GRAMD1C, DDX18, TMEM201, NOL11, UTP20, PINX1, RBM34, ZMYND11, GNL3, RCL1, CHTOP, MBD1, CENPL, SMARCA5, WDR3, RRP7A, NOL6, SUV39H1, UTP6, NOLC1, C14orf93, LLPH, H1-3,
DDX21, GLE1, TMEM209, SLF1, SOX11, CENPB, SUGP2, RNF6, NIP7, NXF1, UTP18, ZNF236, TRA2A, ZNF646, ZCCHC10, H1-2, TBL3, RPL7L1, DDX54, UTP14A, BAZ1B, SYNE2, TFAP2C, ZNF800, SAFB,
CENPN, BMS1, UTP3, SURF6, RNPS1, RRP36, ZNF326, ASH1L, RBMXL1, SNU13, RPS19BP1, ZFR, HNRNPR, ABT1, NOC3L, PDCD11, TIGD2, SPOP, MYBBP1A, CCDC86, SRSF9, BAZ2A, ZFY, RBM19, H1-5,
NOC4L, HNRNPDL, POLR1H, MECP2, ZFX, PWWP2A, MAK16, NXT2, PBRM1, HNRNPL, STRBP, TASOR, HNRNPH3, SYNE1, KRI1, NKRF, TOP2B, MIS18BP1, ATF4, CENPI, NEMP1, CTDSPL2, C18ORF21, BRD7, MPHOSPH10,
USP36, HNRNPA2B1, LCOR, NSA2, ATAD2, ARID2, BAZ1A, RSL1D1, DDX10, SPOPL, NOC2L, WDR46, CENPC, UTP4, ATAD2B, HNRNPA3, DDX27, CHD2, CENPU, ISG20L2, ZNF202, DDX50, TENT4B, DDX24, UTP15,
ZNF200, SMPD4, NUP210, NUP205, KRR1, RRP8, SUN1, CCDC59, H1-4, NVL, SLTM, ZCCHC7, IKZF5, SP140L, RGS7, RSL24D1, REXO4, CENPT, ATAD5, KAT6A, ZNF280C, PHIP, NSD1, SYNE3, NOL8,
FYTTD1, CENPP, POM121C, MKI67, KLHL15, HMGN4, ZNF462, RPF1, MATR3, AHCTF1, NOL7, MRTO4, LEMD3, CDCA7L, WDR74, DDX56, FLYWCH1, MACROH2A1, KAT6B, NIFK, NOL9, NUP160, SCAF1, GMCL1, ITGB3BP,
NOL10, PHF14, TRA2B, IMP4, HEATR1, ZNF512, SMARCA1, WDR18, PIF1, MACROH2A2, H3-7, SENP3, ICA1, USP42, NOP2, ZNF397, GAR1, RRP12, SUN2, AATF, ZNF292, BRIX1, LAS1L, SON, RRP15,
KMT5B, CENPQ, RBM28, TOR1AIP1, H1-0, CDC40, RALY, DHX33, SPEN, IMP3, ZC3H11A, LMNB2, EBNA1BP2, INCENP, CDCA7, FCF1, KMT2A, PUM3, TEX10, CBX8, MYEF2, SUV39H2, PNN, WDR75, RBMX,
MEN1, ADAR, ABCC8, REV3L, PRDM2, DNTTIP2, TASOR2, CCDC71, WDR36, PWP2, CDCA8, UBN1, TOP2A, GTPBP4, NOP56, DCAF13, H2AX, CEBPZ, DNMT3B, SAP18, BIRC5, SAFB2, BCORL1, TTF1, DDX52,
RRS1, FTSJ3, PHF2, NXT1, NOP14, DDX51, CENPO, CDCA2, NEMP2, PES1, RAI1, NOP58, URB2, DDX31, ORC1, UTP11, RSF1, HNRNPCL1, FBL, POM121, HNRNPC, RBM45, ZBTB38, ZFP62, WDR43,
PWP1, NPAT, BRD1, URB1, RRP1, POLR1B, MCM3AP, CCDC137, MTF2, RRP1B, RPF2, NOP53, NGDN, H2AC21, FSAF1, SRSF10
